Organism: Homo sapiens
Source: miEAA, miRTarBase mature

microRNAs (9):
- hsa-miR-124-3p
- hsa-miR-128-3p
- hsa-miR-130b-3p
- hsa-miR-16-5p
- hsa-miR-3119
- hsa-miR-4735-5p
- hsa-miR-562
- hsa-miR-5683
- hsa-miR-93-5p

microRNA set: PDE3B
